AGAP2-AS1
Homo sapiens, Enrichr library lncHUB lncRNA Co-Expression

Set type: genes whose expression correlates most with the named gene across public RNA-seq samples
Resource: https://amp.pharm.mssm.edu/lnchub/

Genes (100):
AGAP3 MEIS3 C1QTNF2 NCS1 CNPY4 NCKAP5L DTX3 PLEKHM2 RILPL1 MARS1 SLC35E3 BRSK1 MBD6 SGCB ELK3 KIF5A TTC9B CDK4 CYP27B1 MAGED4 FAM219A CELF5 CPT1C ATP23 MAPK11
DIRAS1 TMEM240 TUBB3 OS9 TSPAN31 GPRIN1 CORO2B ARHGEF25 KIAA0930 PIP5K1C GPSM1 AGAP2 EMP3 PPP2R5B MARCHF9 IFI27L2 ANKRD13B GAL3ST4 LIMK1 THY1 TIMP2 SEZ6 COPZ2 C1orf216 GDI1
KCTD17 IFFO1 LRRC4B TMEM145 EEF1AKMT3 MAP3K10 KLC1 CTDSP2 TSFM KIF3C DLG4 ADAM11 METTL1 TUBB2B SV2A PHETA2 MGAT5B GPR85 PLPP7 ARL10 CNTNAP1 B4GALNT1 TMEM198 AP1M1 MDM2
GNG2 CRMP1 DDIT3 DAPK3 CEP295NL RCN3 CERCAM PIP4K2C ACAP3 DCTN2 DPF1 FKBP7 BEND6 STXBP1 SYDE1 OLFM1 TUBB2A HHIPL1 CDK5R1 RTL8C KICS2 CNRIP1 MAGED4B PLPPR2 SLC26A10P
